Organism: Homo sapiens
Source: miEAA, miRPathDB GO Cellular component mature

microRNAs (1):
hsa-miR-2277-5p

microRNA set: 9+0 non-motile cilium
